# negative regulation of protein binding

Organism: Homo sapiens
Source: miEAA, miRPathDB GO Biological process mature

microRNAs (7):
hsa-miR-29b-3p, hsa-miR-184, hsa-miR-126-3p, hsa-miR-34a-5p, hsa-miR-223-3p, hsa-miR-199a-5p, hsa-miR-744-5p
